EMP1 (Homo sapiens): relations recorded in MSigDB transcription factor motif sets

EMP1 has its expression controlled by CBFA2T2; CBFA2T3; CUX1; FOXD1; FOXF2; FOXO1; FOXO4; HNF4A; IRF8; JUN; KAT2B; LEF1; NF1; PAX4; PITX2; RUNX1; SREBF1; STAT5A.